Regulator (lncRNA or gene): LL22NC03-N64E9.1
Species: Homo sapiens
Database: LncTarD

Positively regulated targets (1):
- EZH2 (enhancer of zeste 2 polycomb repressive complex 2 subunit): Colorectal cancer, interact with protein, oncogenic role(+); Breast cancer, cell proliferation(+);cell migration(+); PMID 28938648, 33149681

Negatively regulated targets (1):
- KLF2 (KLF transcription factor 2): Colorectal cancer, histone modification, oncogenic role(+); PMID 28938648
